# adenyl nucleotide binding

Organism: Drosophila melanogaster
Source: Gene Ontology annotations
Aspect: molecular function
Further genes annotated only to more specific terms: 724
Evidence codes: IEA electronic annotation

Binding to an adenyl nucleotide, an adenosine esterified with (ortho)phosphate.

Genes annotated directly (1):
- Snrk (SNF related kinase): enables, IEA

Identifier: GO:0030554
Parent terms: is a purine nucleotide binding
Child terms with annotated genes: adenyl ribonucleotide binding (674); NADP binding (17); NAD binding (40)
